Phenotype: resistance to chemicals: decreased (ferrozine(2-))
Species: Saccharomyces cerevisiae S288C
Database: Saccharomyces Genome Database phenotype annotations
Parent terms: is a resistance to chemicals: decreased

Genes whose perturbation gives this phenotype (39):
- BUD3 (Bud3p): null, classical genetics, moderately sensitive (40-70% reduction in colony size); identified as a select oxygen-responding (an PMID:23467670
- HMG2 (hydroxymethylglutaryl-CoA reductase (NADPH) HMG2): null, classical genetics, highly sensitive (70-100% reduction in colony size); identified as a select oxygen-responding (anoxi PMID:23467670
- VPS41 (Vps41p): null, classical genetics, highly sensitive (70-100% reduction in colony size); identified as a select oxygen-responding (anoxi PMID:23467670
- CCC2 (Cu(2+)-transporting P-type ATPase CCC2): null, large-scale survey, strong phenotype PMID:15886332
- VPS52 (Vps52p): null, classical genetics, moderately sensitive (40-70% reduction in colony size); identified as a select oxygen-responding (an PMID:23467670
- COX5A (cytochrome c oxidase subunit Va): null, classical genetics, moderately sensitive (40-70% reduction in colony size); identified as a select oxygen-responding (an PMID:23467670
- GPH1 (glycogen phosphorylase): null, classical genetics, moderately sensitive (40-70% reduction in colony size); identified as a select oxygen-responding (an PMID:23467670
- SEC22 (SNAP receptor SEC22): null, classical genetics, moderately sensitive (40-70% reduction in colony size); identified as a select oxygen-responding (an PMID:23467670
- QCR9 (ubiquinol--cytochrome-c reductase subunit 9): null, classical genetics, moderately sensitive (40-70% reduction in colony size); identified as a select oxygen-responding (an PMID:23467670
- GAL11 (Gal11p): null, classical genetics, highly sensitive (70-100% reduction in colony size); identified as a select oxygen-responding (anoxi PMID:23467670
- IDP2 (isocitrate dehydrogenase (NADP(+)) IDP2): null, classical genetics, highly sensitive (70-100% reduction in colony size); identified as a select oxygen-responding (anoxi PMID:23467670
- YNL134C (uncharacterized protein): null, classical genetics, moderately sensitive (40-70% reduction in colony size); identified as a select oxygen-responding (an PMID:23467670
- VAM3 (SNAP receptor VAM3): null, classical genetics, highly sensitive (70-100% reduction in colony size); identified as a select oxygen-responding (anoxi PMID:23467670
- FET3 (ferroxidase FET3): null, large-scale survey, strong phenotype PMID:15886332
- OPI3 (bifunctional phosphatidyl-N-methylethanolamine N-methyltransferase/phosphatidyl-N-dimethylethanolamine N-methyltransferase): null, classical genetics, moderately sensitive (40-70% reduction in colony size); identified as a select oxygen-responding (an PMID:23467670
- FTR1 (high-affinity iron permease FTR1): null, large-scale survey, strong phenotype PMID:15886332
- PEP12 (SNAP receptor PEP12): null, large-scale survey, strong phenotype PMID:15886332
- POP2 (CCR4-NOT core DEDD family RNase subunit POP2): null, classical genetics, highly sensitive (70-100% reduction in colony size); identified as a select oxygen-responding (anoxi PMID:23467670
- SCD6 (Scd6p): null, classical genetics, highly sensitive (70-100% reduction in colony size); identified as a select oxygen-responding (anoxi PMID:23467670
- STV1 (H(+)-transporting V0 sector ATPase subunit a): null, classical genetics, moderately sensitive (40-70% reduction in colony size); identified as a select oxygen-responding (an PMID:23467670
- MGA2 (Mga2p): null, classical genetics, highly sensitive (70-100% reduction in colony size); identified as a select oxygen-responding (anoxi PMID:23467670
- KHA1 (Kha1p): null, classical genetics, moderately sensitive (40-70% reduction in colony size); identified as a select oxygen-responding (an PMID:23467670
- COX7 (cytochrome c oxidase subunit VII): null, classical genetics, moderately sensitive (40-70% reduction in colony size); identified as a select oxygen-responding (an PMID:23467670
- VMA13 (H(+)-transporting V1 sector ATPase subunit H): null, large-scale survey, strong phenotype PMID:15886332
- MRS4 (Fe(2+) transporter): null, large-scale survey, strong phenotype PMID:15886332
- RTS3 (Rts3p): null, classical genetics, moderately sensitive (40-70% reduction in colony size); identified as a select oxygen-responding (an PMID:23467670
- CTR1 (high-affinity Cu transporter CTR1): null, large-scale survey, strong phenotype PMID:15886332
- UBX2 (Ubx2p): null, classical genetics, highly sensitive (70-100% reduction in colony size); identified as a select oxygen-responding (anoxi PMID:23467670
- VMA4 (H(+)-transporting V1 sector ATPase subunit E): null, classical genetics, highly sensitive (70-100% reduction in colony size); identified as a select oxygen-responding (anoxi PMID:23467670
- APS2 (Aps2p): null, classical genetics, moderately sensitive (40-70% reduction in colony size); identified as a select oxygen-responding (an PMID:23467670
- MLH1 (mismatch repair ATPase MLH1): null, classical genetics, moderately sensitive (40-70% reduction in colony size); identified as a select oxygen-responding (an PMID:23467670
- MAC1 (Mac1p): null, classical genetics, highly sensitive (70-100% reduction in colony size); identified as a select oxygen-responding (anoxi PMID:23467670
- HOM6 (homoserine dehydrogenase): null, classical genetics, moderately sensitive (40-70% reduction in colony size); identified as a select oxygen-responding (an PMID:23467670
- ROX1 (Rox1p): null, classical genetics, moderately sensitive (40-70% reduction in colony size); identified as a select oxygen-responding (an PMID:23467670
- PAA1 (polyamine acetyltransferase): null, classical genetics, moderately sensitive (40-70% reduction in colony size); identified as a select oxygen-responding (an PMID:23467670
- CPA1 (carbamoyl-phosphate synthase (glutamine-hydrolyzing) CPA1): null, classical genetics, highly sensitive (70-100% reduction in colony size); identified as a select oxygen-responding (anoxi PMID:23467670
- JLP1 (sulfonate dioxygenase): null, classical genetics, highly sensitive (70-100% reduction in colony size); identified as a select oxygen-responding (anoxi PMID:23467670
- YHB1 (flavohemoglobin): null, large-scale survey, strong phenotype PMID:15886332
- DIA2 (DNA-binding SCF ubiquitin ligase subunit DIA2): null, classical genetics, moderately sensitive (40-70% reduction in colony size); identified as a select oxygen-responding (an PMID:23467670
